# Golgi vesicle transport

Organism: Homo sapiens
Source: miEAA, miRPathDB GO Biological process mature

microRNAs (19):
hsa-miR-1-3p, hsa-miR-103a-3p, hsa-miR-107, hsa-miR-1296-5p, hsa-miR-130b-3p, hsa-miR-148a-3p, hsa-miR-152-3p, hsa-miR-15a-5p, hsa-miR-15b-5p, hsa-miR-16-5p, hsa-miR-193b-3p, hsa-miR-195-5p, hsa-miR-20a-5p, hsa-miR-20b-5p, hsa-miR-30a-5p, hsa-miR-34a-5p, hsa-miR-5687, hsa-miR-92a-3p, hsa-miR-93-5p
